# clonidine

Organism: Homo sapiens
Source: DSigDB
Evidence: PubChem bioassay activity

Targets (3):
- CYP2C19 (cytochrome P450 family 2 subfamily C member 19): Potency 5.0119 uM
- CYP2C9 (cytochrome P450 family 2 subfamily C member 9): Potency 7.9433 uM
- CYP2D6 (cytochrome P450 family 2 subfamily D member 6 (gene/pseudogene)): Potency 10.0 uM
